microRNA set: positive regulation of establishment of protein localization to telomere
Species: Homo sapiens
Database: miEAA, miRPathDB GO Biological process mature

microRNAs (1):
- hsa-miR-935
